PMC3702285-cddis2013211x6.pdf-370-ZNF167 ZKSCAN7
Homo sapiens, Enrichr library Rummagene transcription factors

Study: PMC3702285
Set type: gene sets mined from supplementary tables of open-access papers
Resource: https://rummagene.com/

Genes (50):
- AASDH (aminoadipate-semialdehyde dehydrogenase)
- ABCG2 (ATP binding cassette subfamily G member 2 (JR blood group))
- ANXA2 (annexin A2)
- ANXA2P2 (annexin A2 pseudogene 2)
- AQP1 (aquaporin 1 (Colton blood group))
- BRI3 (brain protein I3)
- CDK16 (cyclin dependent kinase 16)
- COX6C (cytochrome c oxidase subunit 6C)
- CTNND1 (catenin delta 1)
- DCP1B (decapping mRNA 1B)
- DUSP16 (dual specificity phosphatase 16)
- DUSP22 (dual specificity phosphatase 22)
- FBXO22 (F-box protein 22)
- FBXO34 (F-box protein 34)
- FIP1L1 (factor interacting with PAPOLA and CPSF1)
- GNPTG (N-acetylglucosamine-1-phosphate transferase subunit gamma)
- HMX2 (H6 family homeobox 2)
- LETMD1 (LETM1 domain containing 1)
- MALSU1 (mitochondrial assembly of ribosomal large subunit 1)
- MRPS35 (mitochondrial ribosomal protein S35)
- NUDT22 (nudix hydrolase 22)
- ORC5 (origin recognition complex subunit 5)
- PALM (paralemmin)
- PCMT1 (protein-L-isoaspartate (D-aspartate) O-methyltransferase)
- PHF6 (PHD finger protein 6)
- PLXDC1 (plexin domain containing 1)
- PMS2 (PMS1 homolog 2, mismatch repair system component)
- PPIA (peptidylprolyl isomerase A)
- PRRT3 (proline rich transmembrane protein 3)
- PSMD6 (proteasome 26S subunit, non-ATPase 6)
- PTGS2 (prostaglandin-endoperoxide synthase 2)
- RAI1 (retinoic acid induced 1)
- RASA2 (RAS p21 protein activator 2)
- RBBP9 (RB binding protein 9, serine hydrolase)
- SAAL1 (serum amyloid A like 1)
- TFCP2 (transcription factor CP2)
- TIMM8B (translocase of inner mitochondrial membrane 8 homolog B)
- TMEM14B (transmembrane protein 14B)
- TMEM14C (transmembrane protein 14C)
- TMEM14DP (transmembrane protein 14D, pseudogene)
- TMEM14EP (transmembrane protein 14E, pseudogene)
- TMEM167A (transmembrane protein 167A)
- TPM4 (tropomyosin 4)
- TPT1 (tumor protein, translationally-controlled 1)
- TPT1P8 (TPT1 pseudogene 8)
- TRMT13 (tRNA methyltransferase 13)
- TSPAN10 (tetraspanin 10)
- WDR53 (WD repeat domain 53)
- ZDHHC11 (zDHHC palmitoyltransferase 11)
- ZDHHC11B (zDHHC palmitoyltransferase 11B (putative))
